Organism: Homo sapiens
Source: miEAA, miRWalk GO mature

microRNAs (26):
hsa-miR-24-3p, hsa-miR-221-3p, hsa-miR-124-3p, hsa-miR-98-5p, hsa-miR-1260b, hsa-miR-30a-5p, hsa-miR-196a-5p, hsa-miR-2116-3p, hsa-miR-10a-5p, hsa-miR-125b-5p, hsa-miR-326, hsa-miR-296-5p, hsa-miR-181a-5p, hsa-miR-222-3p, hsa-miR-331-3p, hsa-miR-99b-5p, hsa-miR-92a-3p, hsa-miR-192-5p, hsa-miR-25-3p, hsa-miR-148a-3p, hsa-miR-10b-5p, hsa-miR-190a-5p, hsa-miR-125a-5p, hsa-miR-146b-5p, hsa-miR-218-5p,
hsa-miR-449c-5p

microRNA set: GO0071236 cellular response to antibiotic
